Gene list: PMC9036065-Table8.XLSX-SP42 Vs LP42 Down-Targets
Species: Homo sapiens
Database: Enrichr library Rummagene signatures
Study: PMC9036065
Set type: gene sets mined from supplementary tables of open-access papers
Resource: https://rummagene.com/

Labelled down (57):
ERBB3, CYGB, UGT1A4, UGT1A3, ANKMY1, TOMM40, STARD9, GGNBP2, NECTIN2, SNAP23, LRRC57, UGT1A5, ESYT1, UGT1A6, POMT1, GPR35, UGT1A7, UGT1A9, PRRC2B, SMARCC2, UCK1, MXRA7, UGT1A1, PIGW, APOE,
APOC4, NABP2, SLC39A5, ST6GALNAC2, MYL6B, CAPN10, UGT1A10, CNPY2, BCAM, KIF1A, ANKRD52, APOC2, UGT1A8, RAPGEF1, HAUS2, RHBDF2, CLPTM1, COQ10A, ST6GALNAC1, CBLC, CEACAM16, AANAT, PA2G4, BCL3, MRM1,
DHRS11, ZNF106, MYL6, ZC3H10, CS, RNF41, MYO19
